# RNA polymerase II general transcription initiation factor activity (GO:0016251)

Organism: Mus musculus
Source: miEAA, GO Annotations indirect mature

microRNAs (51):
mmu-miR-1187, mmu-miR-1194, mmu-miR-1198-5p, mmu-miR-124-3p, mmu-miR-129-1-3p, mmu-miR-129-2-3p, mmu-miR-155-5p, mmu-miR-17-5p, mmu-miR-181a-5p, mmu-miR-185-5p, mmu-miR-190a-5p, mmu-miR-1943-5p, mmu-miR-1958, mmu-miR-3064-5p, mmu-miR-3085-3p, mmu-miR-3087-3p, mmu-miR-3093-5p, mmu-miR-3102-3p, mmu-miR-3110-5p, mmu-miR-329-3p, mmu-miR-340-5p, mmu-miR-344d-3p, mmu-miR-344e-3p, mmu-miR-3470b, mmu-miR-3473a,
mmu-miR-3474, mmu-miR-362-3p, mmu-miR-369-3p, mmu-miR-374b-5p, mmu-miR-410-3p, mmu-miR-466a-5p, mmu-miR-466d-5p, mmu-miR-466e-5p, mmu-miR-466f-3p, mmu-miR-466i-3p, mmu-miR-466i-5p, mmu-miR-466k, mmu-miR-466l-3p, mmu-miR-466l-5p, mmu-miR-466m-3p, mmu-miR-466o-3p, mmu-miR-466p-5p, mmu-miR-467f, mmu-miR-5101, mmu-miR-511-3p, mmu-miR-5125, mmu-miR-669b-5p, mmu-miR-669f-3p, mmu-miR-695, mmu-miR-741-3p,
mmu-miR-882
